GO term: microtubule associated complex
Species: Saccharomyces cerevisiae S288C
Database: Gene Ontology annotations
Description: Any multimeric complex connected to a microtubule.
Identifier: GO:0005875
Parent terms: is a protein-containing complex; part of microtubule cytoskeleton
Child terms with annotated genes: dynactin complex (5); kinesin complex (6); dynein complex (4); chromosome passenger complex (4)
Aspect: cellular component
Evidence codes: IBA biological aspect of ancestor; IEA electronic annotation

Genes annotated directly (4):
- NIP100 (Nip100p): part of, IBA
- PAC1 (Pac1p): part of, IEA
- DYN2 (dynein light chain): part of, IEA
- BIK1 (Bik1p): part of, IBA

Further genes annotated to more specific terms (17):
- ARP1 (actin-related protein 1)
- ARP10 (Arp10p)
- BIR1 (survivin)
- CIK1 (Cik1p)
- DYN1 (dynein heavy chain)
- DYN3 (dynein light intermediate chain)
- IPL1 (aurora kinase)
- JNM1 (Jnm1p)
- KIP1 (Kip1p)
- KIP2 (Kip2p)
- KIP3 (tubulin-dependent ATPase KIP3)
- LDB18 (Ldb18p)
- NBL1 (borealin)
- PAC11 (dynein intermediate chain)
- SLI15 (Sli15p)
- SMY1 (Smy1p)
- VIK1 (Vik1p)
